GIAT4RA (GPAT4 and GINS4 antisense RNA 1)
Homo sapiens, LncTarD

Negatively regulated targets (1):
- HELLS (helicase, lymphoid specific): Non-small cell lung cancer, transcriptional regulation, cell growth(+);colony formation(+);cell invasion(+);epithelial to mesenchymal transition(+); PMID 31417184
